Gene list: HDLM-2
Species: Homo sapiens
Database: Harmonizome dataset COSMIC Cell Line Gene CNV Profiles
Set type: cell line
Association: gene-cell line associations by copy number variation of gene across cell lines
Measurement: copy number variation by microarray

High copy number (41):
KANSL1, KANSL1-AS1, ZNF254, ZNF675, HAVCR1P1, ZNF726, RPSA2, ZNF681, DMRT3, DMRT2, SMARCA2, GLIS3, VLDLR, GLIS3-AS1, PUM3, KCNV2, INSL6, MIR101-2, JAK2, KANK1, RFX3, DOCK8-AS1, DMRT1, ZNG1A, FOXD4,
RLN2, SLC1A1, AK3, PLPP6, INSL4, CDC37L1, SPATA6L, RLN1, RCL1, DOCK8, PDCD1LG2, CD274, PLGRKT, BRD10, ERMP1, MLANA

Low copy number (29):
ZNF77 ZNF556 ZNF554 ZNF555 SLC39A3 DIRAS1 TUBB4A SLC25A41 CRB3 CD70 SGTA GNG7 TNFSF9 THOP1 SLC25A23 DENND1C ZNF57 MIR3175 LOC100507217 CHD2 ASB9P1 RGMA NLRC5 CETP TRA
TRAC TRDC TARP CES1P1
